embryonic head epidermis
Drosophila melanogaster, FlyBase phenotype annotations (phenotypic class, or the anatomical structure affected)

Epidermis of the embryonic head.

Identifier: FBbt:00005741
Parent terms: is a multicellular structure; part of embryonic epidermis
Child terms with annotated genes: embryonic dorsal pouch (1); ventral head epidermis (3)

Genes whose perturbation gives this phenotype (9):
- Egfr (Epidermal growth factor receptor): Egfr<f5> PMID:12163402
- ems (empty spiracles): ems<2> PMID:20045685
- POSH (Plenty of SH3s): POSH<k15815> PMID:20933214; POSH<p327> PMID:20933214; POSH<p92> PMID:20933214
- zen (zerknullt): zen<4> (dorsal) PMID:14568549
- shg (shotgun): shg<g119> PMID:12551951; shg<2> PMID:12163402; shg<2> PMID:15047872; 1 more
- ena (enabled): ena<23> (maternal effect) PMID:17507404; ena<210> (maternal effect) PMID:17507404
- dpp (decapentaplegic): dpp<H46> PMID:11731450; dpp<E87> PMID:11731450; dpp<hr56> (dorsal) PMID:14568549
- hh (hedgehog): hh<21> PMID:11731450; hh<hs.PI> (heat sensitive) PMID:11731450
- yrt (yurt): yrt<75> PMID:30082297

Further genes annotated to more specific terms (3):
Ero1L cno pyd
